# MP_ABNORMAL_PURKINJE_CELL_AXON_MORPHOLOGY

Organism: Mus musculus
Source: MSigDB 2026.2.Mm, Mammalian Phenotype Ontology

any structural anomaly of the single process of a Purkinje cell that normally conducts impulses away from the cell body

Members (12):
Ap5z1, Atm, Cacna1a, Ccr10, Chp1, Cntn1, Cntnap1, Npc1, Sacs, Slc9a1, Slc9a6, Ugt8a

Exact source: MP:0014329
